AK5 (Homo sapiens): relations recorded in MSigDB transcription factor motif sets

AK5 has its expression controlled by EGR1; EGR2; EGR3; JUN; NFE2L1; TCF3.